Organism: Xenopus tropicalis
Source: Gene Ontology annotations
Aspect: biological process
Evidence codes: IBA biological aspect of ancestor; IEA electronic annotation

Genes annotated directly (4):
- cept1 (choline/ethanolamine phosphotransferase 1): acts upstream of or within, IEA
- pcyt2 (phosphate cytidylyltransferase 2, ethanolamine): acts upstream of or within, IEA | involved in, IBA
- pisd (phosphatidylserine decarboxylase): acts upstream of or within, IEA | involved in, IBA
- pisdl (phosphatidylserine decarboxylase like): acts upstream of or within, IEA | involved in, IBA

Genes annotated directly: involved in, IBA (5):
chka, chkb, etnk1, LOC100145789, selenoi

GO term: phosphatidylethanolamine biosynthetic process
The chemical reactions and pathways resulting in the formation of phosphatidylethanolamine, any of a class of glycerophospholipids in which a phosphatidyl group is esterified to the hydroxyl group of ethanolamine.
Identifier: GO:0006646
Synonyms: phosphatidylethanolamine anabolism; phosphatidylethanolamine biosynthesis; phosphatidylethanolamine formation; phosphatidylethanolamine synthesis
Parent terms: is a phosphatidylethanolamine metabolic process; is a glycerophospholipid biosynthetic process
